GO term: pyruvate fermentation to lactate
Species: Gallus gallus
Database: Gene Ontology annotations
Description: The anaerobic chemical reactions and pathways resulting in the breakdown of pyruvate into D-lactate or L-lactate.
Identifier: GO:0019244
Synonyms: lactate anabolism from pyruvate; lactate biosynthetic process from pyruvate; lactate formation from pyruvate; lactate synthesis from pyruvate
Parent terms: is a lactate metabolic process; is a pyruvate fermentation
Aspect: biological process
Evidence codes: IBA biological aspect of ancestor

Genes annotated directly (2):
- LDHA (lactate dehydrogenase A): involved in, IBA
- LDHB (lactate dehydrogenase B): involved in, IBA
